Set: SUMOylation of immune response proteins
Species: Homo sapiens
Database: Harmonizome dataset Reactome Pathways 2024
Link: https://reactome.org/PathwayBrowser/#/R-HSA-4755510
Set type: pathway
Association: protein-pathway associations from curated pathways
Measurement: association by literature curation

Genes (12):
- EIF2AK2 (eukaryotic translation initiation factor 2 alpha kinase 2)
- IKBKE (inhibitor of nuclear factor kappa B kinase subunit epsilon)
- IKBKG (inhibitor of nuclear factor kappa B kinase regulatory subunit gamma)
- NFKB2 (nuclear factor kappa B subunit 2)
- NFKBIA (NFKB inhibitor alpha)
- PIAS3 (protein inhibitor of activated STAT 3)
- PIAS4 (protein inhibitor of activated STAT 4)
- RELA (RELA proto-oncogene, NF-kB subunit)
- SUMO1 (small ubiquitin like modifier 1)
- SUMO3 (small ubiquitin like modifier 3)
- TOPORS (TOP1 binding arginine/serine rich protein, E3 ubiquitin ligase)
- UBE2I (ubiquitin conjugating enzyme E2 I)
